MP:0000452 abnormal mouth morphology
Mus musculus, Enrichr library MGI Mammalian Phenotype 2017

Set type: genes associated with a phenotype

Genes (14):
Dctn5, Dlx5, Dlx6, Dsp, Dync2h1, Enam, Fam107b, Fes, Hhat, Ift140, Ift27, Irf6, Itga6, Ngfr
